Gene set: Mexiletine
Species: Homo sapiens
Database: Harmonizome dataset HMDB Metabolites of Enzymes
Description: An aromatic ether which is 2,6-dimethylphenyl ether of 2-aminopropan-1-ol. (Chemical Entities of Biological Interest Ontology, CHEBI_6916)
Link: http://www.hmdb.ca/metabolites/HMDB14523
Set type: metabolite
Association: protein-metabolite associations by manual literature curation
Measurement: association by literature curation

Genes (7):
- SCN5A (sodium voltage-gated channel alpha subunit 5)
- CYP1A2 (cytochrome P450 family 1 subfamily A member 2)
- CYP2D6 (cytochrome P450 family 2 subfamily D member 6 (gene/pseudogene))
- CYP2B6 (cytochrome P450 family 2 subfamily B member 6)
- CYP3A4 (cytochrome P450 family 3 subfamily A member 4)
- CYP2E1 (cytochrome P450 family 2 subfamily E member 1)
- AHR (aryl hydrocarbon receptor)
